Organism: Homo sapiens
Source: Enrichr library Orphanet Augmented 2021
Set type: genes associated with a disease
Resource: http://www.orphadata.org/

Genes (103):
- SH3PXD2B (SH3 and PX domains 2B)
- LRP4 (LDL receptor related protein 4)
- COL4A2 (collagen type IV alpha 2 chain)
- EDIL3 (EGF like and discoidin domains 3)
- NAV2 (neuron navigator 2)
- PCDH18 (protocadherin 18)
- PRKG1 (protein kinase cGMP-dependent 1)
- ITSN1 (intersectin 1)
- CACHD1 (cache domain containing 1)
- TENM3 (teneurin transmembrane protein 3)
- KDR (kinase insert domain receptor)
- DAB2IP (DAB2 interacting protein)
- MFAP2 (microfibril associated protein 2)
- PTN (pleiotrophin)
- MAGEL2 (MAGE family member L2)
- SFRP1 (secreted frizzled related protein 1)
- FRZB (frizzled related protein)
- EML1 (EMAP like 1)
- DNALI1 (dynein axonemal light intermediate chain 1)
- ADGRL2 (adhesion G protein-coupled receptor L2)
- NCKAP1 (NCK associated protein 1)
- OBSL1 (obscurin like cytoskeletal adaptor 1)
- ANTXR1 (ANTXR cell adhesion molecule 1)
- NES (nestin)
- FSTL1 (follistatin like 1)
- MARK1 (microtubule affinity regulating kinase 1)
- GPRC5B (G protein-coupled receptor class C group 5 member B)
- CCN2 (cellular communication network factor 2)
- NFATC4 (nuclear factor of activated T cells 4)
- FLNC (filamin C)
- MAGI1 (membrane associated guanylate kinase, WW and PDZ domain containing 1)
- DENND2B (DENN domain containing 2B)
- WASF3 (WASP family member 3)
- GPC4 (glypican 4)
- TEAD1 (TEA domain transcription factor 1)
- SULF1 (sulfatase 1)
- GLI2 (GLI family zinc finger 2)
- TSPAN11 (tetraspanin 11)
- TMEM98 (transmembrane protein 98)
- FBXL7 (F-box and leucine rich repeat protein 7)
- CPE (carboxypeptidase E)
- RASAL2 (RAS protein activator like 2)
- THY1 (Thy-1 cell surface antigen)
- PKDCC (protein kinase domain containing, cytoplasmic)
- TUSC3 (tumor suppressor candidate 3)
- CAP2 (cyclase associated actin cytoskeleton regulatory protein 2)
- AMOTL2 (angiomotin like 2)
- MID1 (midline 1)
- PRPH2 (peripherin 2)
- CACNA2D1 (calcium voltage-gated channel auxiliary subunit alpha2delta 1)
- PODXL (podocalyxin like)
- DPYSL3 (dihydropyrimidinase like 3)
- COL4A5 (collagen type IV alpha 5 chain)
- EFS (embryonal Fyn-associated substrate)
- LRCH2 (leucine rich repeats and calponin homology domain containing 2)
- DOCK1 (dedicator of cytokinesis 1)
- ID4 (inhibitor of DNA binding 4)
- LAMB2 (laminin subunit beta 2)
- PCDHGB7 (protocadherin gamma subfamily B, 7)
- PBX1 (PBX homeobox 1)
- TPM1 (tropomyosin 1)
- TJP1 (tight junction protein 1)
- OTX2 (orthodenticle homeobox 2)
- RAI14 (retinoic acid induced 14)
- EFNB3 (ephrin B3)
- SLIT2 (slit guidance ligand 2)
- DKK3 (dickkopf Wnt signaling pathway inhibitor 3)
- TMEM47 (transmembrane protein 47)
- PCDHB15 (protocadherin beta 15)
- TMEM35A (transmembrane protein 35A)
- GUCA1A (guanylate cyclase activator 1A)
- CDC42BPA (CDC42 binding protein kinase alpha)
- PTPRU (protein tyrosine phosphatase receptor type U)
- TCEAL7 (transcription elongation factor A like 7)
- MAP1B (microtubule associated protein 1B)
- TRIM2 (tripartite motif containing 2)
- ASAP3 (ArfGAP with SH3 domain, ankyrin repeat and PH domain 3)
- LIFR (LIF receptor subunit alpha)
- NYNRIN (NYN domain and retroviral integrase containing)
- CRMP1 (collapsin response mediator protein 1)
- COL11A1 (collagen type XI alpha 1 chain)
- MAP6 (microtubule associated protein 6)
- ENAH (ENAH actin regulator)
- ZNF423 (zinc finger protein 423)
- PTPRG (protein tyrosine phosphatase receptor type G)
- NUAK1 (NUAK family kinase 1)
- DOK5 (docking protein 5)
- GJA1 (gap junction protein alpha 1)
- SMARCA1 (SNF2 related chromatin remodeling ATPase 1)
- MPDZ (multiple PDZ domain crumbs cell polarity complex component)
- SCARA3 (scavenger receptor class A member 3)
- YAP1 (Yes1 associated transcriptional regulator)
- PTPN21 (protein tyrosine phosphatase non-receptor type 21)
- PLPP3 (phospholipid phosphatase 3)
- LGR4 (leucine rich repeat containing G protein-coupled receptor 4)
- DDAH1 (dimethylarginine dimethylaminohydrolase 1)
- FRAS1 (Fraser extracellular matrix complex subunit 1)
- UNC5B (unc-5 netrin receptor B)
- CTNNA1 (catenin alpha 1)
- FERMT2 (FERM domain containing kindlin 2)
- ZNF214 (zinc finger protein 214)
- UNC13B (unc-13 homolog B)
- IGFBP5 (insulin like growth factor binding protein 5)

Gene list: Butterfly-shaped pigment dystrophy ORPHA:99001
